node of Ranvier
Bos taurus, Gene Ontology annotations

An axon part that is a gap in the myelin where voltage-gated sodium channels cluster and saltatory conduction is executed.

Identifier: GO:0033268
Parent terms: is a cellular anatomical structure; part of main axon
Aspect: cellular component
Evidence codes: IEA electronic annotation; ISS sequence or structural similarity

Genes annotated directly (2):
- MYOC (myocilin): located in, ISS
- SPTBN4 (spectrin beta, non-erythrocytic 4): is active in, IEA

Genes annotated directly: located in, IEA (4):
- DAG1 (dystroglycan 1)
- CNTN2 (contactin 2)
- KCNQ3 (potassium voltage-gated channel subfamily Q member 3)
- SCN1A (sodium voltage-gated channel alpha subunit 1)
